Organism: Macaca mulatta
Source: Gene Ontology annotations
Aspect: biological process
Evidence codes: IEA electronic annotation

Genes annotated directly (1):
- PRKN (parkin RBR E3 ubiquitin protein ligase): involved in, IEA

Further genes annotated to more specific terms (2):
SLC17A8, RAB3B

GO term: positive regulation of neurotransmitter uptake
Any process that activates or increases the frequency, rate or extent of the directed movement of a neurotransmitter into a neuron or glial cell.
Identifier: GO:0051582
Synonyms: positive regulation of neurotransmitter import; up regulation of neurotransmitter uptake; up-regulation of neurotransmitter uptake; upregulation of neurotransmitter uptake
Parent terms: is a regulation of neurotransmitter uptake; is a positive regulation of neurotransmitter transport
Regulates: positively regulates neurotransmitter uptake
Child terms with annotated genes: positive regulation of dopamine uptake involved in synaptic transmission (1); positive regulation of glutamate uptake involved in transmission of nerve impulse (1)
